PMC7477402-jcav11p6122s8.xlsx-No-down From GSE60542-Unnamed 0
Homo sapiens, Enrichr library Rummagene signatures

Study: PMC7477402, GSE60542
Set type: gene sets mined from supplementary tables of open-access papers
Resource: https://rummagene.com/

Labelled down (304):
ABTB3, ACSF2, ADAMTS3, ADAMTS5, ADGRA3, ADH1A, ADH1B, ADH1C, ADIPOQ, AGPAT4, AGR3, AGTR1, AIF1L, ALDH1A1, ANGPTL1, ANK2, ANKRD37, ANO5, AOX1, APOD, AQP4, ARHGAP24, ART4, ASXL3, ATF3,
ATP2C2, AVPR1A, B3GALT2, BBOX1, BEX1, BEX2, BMP2, BMP8A, BMP8B, CA4, CAPN6, CAPSL, CAVIN2, CCDC110, CCDC146, CCDC85A, CCL21, CCN1, CD36, CDH16, CFAP126, CFD, CHRDL1, CIB4, CITED2,
CLCNKA, CLCNKB, CNMD, CNTN3, COL23A1, COL9A3, CORO6, CPAP, CRABP1, CRYAB, CTH, CUX2, CWH43, CYP27B1, DDX25, DDX43, DEPTOR, DGKI, DIO1, DIO2, DIRAS2, DLG2, DNAJB4, DPP6, DPT,
DPY19L2, DPY19L2P1, DPY19L2P2, DYNLRB2, EDN3, EGF, EGR1, EGR2, ELAPOR1, ELMO1, EPHB1, ERO1B, ESRRG, EYA2, FABP4, FAM167A, FAM3B, FCGBP, FHL1, FIBIN, FLRT1, FMOD, FOS, FOSB, FOXA2,
FOXF1, FREM2, GBP1, GBP2, GBP3, GDF10, GHR, GJB6, GLDC, GLT8D2, GNA14, GPM6A, GPR155, GPR83, GSTM3, HBB, HBD, HGD, HLF, HOGA1, HSD11B2, HSD17B3, HSD17B6, ID1, ID3,
ID4, IER2, IFTAP, IGFBPL1, IP6K3, IPCEF1, IQGAP2, IRS1, ITPR1, JUN, KCNIP4, KCNJ13, KCNK2, KIT, LGI3, LIFR, LINGO2, LMNTD2, LRFN5, LRP1B, LRP2, LRRC2, LRRIQ3, LRRN4CL, LTF,
LYVE1, MADCAM1, MAFB, MAGEL2, MAMDC2, MIOX, MMRN1, MPPED2, MRO, MROH7, MT1X, MT2A, MTARC2, MYL12A, MYL12B, MYOC, NEB, NETO2, NOL4, NR4A3, NTS, NUPR1, OCA2, ODAM, OGDHL,
OGN, OSR1, OTOS, PAK3, PAPSS2, PBX4, PCOLCE2, PDLIM3, PEG3, PGF, PKHD1L1, PKNOX2, PLA2G7, PLA2R1, PLCH1, PLEKHH1, POLI, PPARG, PPARGC1A, PPP1R15A, PRAG1, PRIMA1, PRKX, PRKY, PROM1,
PROX1, PRR15L, PRTG, PTTG1, PTTG2, PTTG3P, PTX3, PWWP3B, RAG2, RASSF9, RBM20, RBM24, RELN, RERGL, RGS16, RGS17, RGS2, RGS8, RNF150, ROR2, RPL36A, RSPO3, RTN4RL2, RYR2, SALL4,
SAMD5, SCARA5, SCGB2A1, SCGB2A2, SCN3B, SCN4B, SEMA3D, SERHL, SERHL2, SERPINA5, SERPIND1, SERTM1, SGCD, SHISA3, SLC16A2, SLC1A1, SLC24A3, SLC25A15, SLC25A2, SLC25A33, SLC26A4, SLC26A7, SLC35F4, SLC43A3, SLC4A4,
SLITRK5, SMAD9, SMCO3, SMOC2, SNTA1, SOD3, SORBS2, SOSTDC1, SPAG5, SPIB, SPX, SRARP, SRPX, STARD13, STEAP2, STXBP5L, SUCNR1, SYNDIG1, SYNE1, SYNM, TBC1D4, TBX22, TCEAL7, TCF7L1, TCL1A,
TDRD9, TENM2, TENT5B, TFCP2L1, TFF2, TFF3, TFPI, TIMD4, TLE4, TMEM139, TMEM171, TMEM178A, TMEM220, TNFRSF11B, TNN, TOB1, TOX, TPO, TRIM58, TSPAN5, TSPAN8, UGT8, VLDLR, WDR72, WSCD2,
ZBTB16, ZFPM2, ZMAT4, ZNF536
